Organism: Homo sapiens
Source: miRecords validated targets

Validated targets (3):
- CDCA5 (cell division cycle associated 5): PMID 19996289
- ERBB2 (erb-b2 receptor tyrosine kinase 2): PMID 19584056
- KIF23 (kinesin family member 23): PMID 19996289

microRNA: hsa-miR-331-3p
